Compound: 4-Nitrophenol
Species: Homo sapiens
Database: DSigDB
Evidence: PubChem bioassay activity

Targets (1):
- AR (androgen receptor): Ratio Potency (uM) 0.001 uM
